Set: TG(15:0/22:5(7Z,10Z,13Z,16Z,19Z)/24:1(15Z))
Species: Homo sapiens
Database: Harmonizome dataset HMDB Metabolites of Enzymes
Link: http://www.hmdb.ca/metabolites/HMDB43756
Set type: metabolite
Association: protein-metabolite associations by manual literature curation
Measurement: association by literature curation

Genes (34):
- CES1 (carboxylesterase 1)
- APOA5 (apolipoprotein A5)
- PLB1 (phospholipase B1)
- PNPLA3 (patatin like domain 3, 1-acylglycerol-3-phosphate O-acyltransferase)
- MOGAT3 (monoacylglycerol O-acyltransferase 3)
- LIPF (lipase F, gastric type)
- APOE (apolipoprotein E)
- CD36 (CD36 molecule (CD36 blood group))
- LIPC (lipase C, hepatic type)
- PNLIPRP2 (pancreatic lipase related protein 2 (gene/pseudogene))
- DGAT2 (diacylglycerol O-acyltransferase 2)
- MGLL (monoglyceride lipase)
- PNPLA4 (patatin like domain 4, phospholipase and triacylglycerol lipase)
- CETP (cholesteryl ester transfer protein)
- MOGAT2 (monoacylglycerol O-acyltransferase 2)
- P4HB (prolyl 4-hydroxylase subunit beta)
- LIPE (lipase E, hormone sensitive type)
- CPT1B (carnitine palmitoyltransferase 1B)
- CPT2 (carnitine palmitoyltransferase 2)
- APOC3 (apolipoprotein C3)
- APOB (apolipoprotein B)
- PNLIPRP1 (pancreatic lipase related protein 1)
- MOGAT1 (monoacylglycerol O-acyltransferase 1)
- LIPG (lipase G, endothelial type)
- LIPA (lipase A, lysosomal acid type)
- LPL (lipoprotein lipase)
- DGAT1 (diacylglycerol O-acyltransferase 1)
- APOA4 (apolipoprotein A4)
- MTTP (microsomal triglyceride transfer protein)
- APOA1 (apolipoprotein A1)
- PNLIP (pancreatic lipase)
- CEL (carboxyl ester lipase)
- SLC27A1 (solute carrier family 27 member 1)
- CPT1A (carnitine palmitoyltransferase 1A)
